Neuroectodermal Tumors
Homo sapiens, Harmonizome dataset CTD Gene-Disease Associations

Link: http://ctdbase.org/detail.go?type=disease&acc=MESH:D017599
Set type: disease
Association: gene-disease associations by manual literature curation
Measurement: association by literature curation

Genes (19):
- MYC (MYC proto-oncogene, bHLH transcription factor)
- ERBB2 (erb-b2 receptor tyrosine kinase 2)
- CYP3A4 (cytochrome P450 family 3 subfamily A member 4)
- BAX (BCL2 associated X, apoptosis regulator)
- CXCL11 (C-X-C motif chemokine ligand 11)
- BCL2 (BCL2 apoptosis regulator)
- ALDH1A1 (aldehyde dehydrogenase 1 family member A1)
- ABCG2 (ATP binding cassette subfamily G member 2 (JR blood group))
- SOD2 (superoxide dismutase 2)
- ABCC1 (ATP binding cassette subfamily C member 1 (ABCC1 blood group))
- FAS (Fas cell surface death receptor)
- CASP3 (caspase 3)
- THBS1 (thrombospondin 1)
- BUB3 (BUB3 mitotic checkpoint protein)
- CYP3A5 (cytochrome P450 family 3 subfamily A member 5)
- DDIT3 (DNA damage inducible transcript 3)
- EDNRB (endothelin receptor type B)
- MGMT (O-6-methylguanine-DNA methyltransferase)
- BCL2L1 (BCL2 like 1)
